aminopeptidase activity
Gallus gallus, Gene Ontology annotations

Catalysis of the hydrolysis of a single N-terminal amino acid residue from a polypeptide chain.

Identifier: GO:0004177
Parent terms: is a exopeptidase activity
Child terms with annotated genes: glutamyl aminopeptidase activity (1); initiator methionyl aminopeptidase activity (3); alanyl aminopeptidase activity (1); cysteine-type aminopeptidase activity (1); metalloaminopeptidase activity (21)
Aspect: molecular function
Evidence codes: IBA biological aspect of ancestor; IEA electronic annotation

Genes annotated directly (3):
- XPNPEP3 (X-prolyl aminopeptidase (aminopeptidase P) 3, putative): enables, IEA; IBA
- LTA4H (leukotriene A4 hydrolase): enables, IBA; IEA
- BLMH (bleomycin hydrolase): enables, IBA; IEA

Genes annotated directly: enables, IEA (14):
CTSH, DNPEP, ENPEP, ERAP1, JMJD7, KDM8, LAP3, LNPEP, NPEPPS, PLBD1, RNPEP, TRHDE, XPNPEP1, XPNPEP2

Further genes annotated to more specific terms (10):
MMP16, METAP1, LVRN, A0A8V0Y8W1, ANPEP, METAP2, PEPD, RNPEPL1, A0A8V0Y8C6, METAP1D
